Disease: inclusion body myopathy with early-onset Paget disease of bone with or without frontotemporal dementia 1
Species: Drosophila melanogaster
Database: Alliance of Genome Resources disease annotations
Description: An inclusion body myopathy with Paget disease of bone and frontotemporal dementia that has material basis in heterozygous mutation in VCP on chromosome 9p13.3.
Identifier: DOID:0111385
Synonyms: IBMPFD1; inclusion body myopathy with early-onset Paget disease with or without frontotemporal dementia 1; INCLUSION BODY MYOPATHY WITH PAGET DISEASE OF BONE AND FRONTOTEMPORAL DEMENTIA TYPE 1; MSP1; multisystem proteinopathy 1
Parent terms: is a autosomal dominant disease; is a inclusion body myopathy with Paget disease of bone and frontotemporal dementia
Evidence codes: IEA electronic annotation

Associated genes (1):
- TER94 (Transitional endoplasmic reticulum 94): implicated, CEA (P{lacW}TER94<k15502>) PMID:28322724; CEA (TER94<R156C.sfGFP>) PMID:34160014; CEA (TER94<R152C.sfGFP>) PMID:34160014; 10 more | implicated via orthology, IEA based on VCP (Hsa)
